TRC complex
Candida albicans SC5314, Gene Ontology annotations

A protein complex found in yeast that contains GET4, MDY2 (GET5), SGT2, and at least two heat shock proteins, HSP104 and YBR137W. The TRC complex transfers tail-anchored (TA) proteins to GET3 for targeting to the endoplasmic reticulum membrane.

Identifier: GO:0072380
Synonyms: TMD recognition complex
Parent terms: is a ER membrane insertion complex
Aspect: cellular component
Evidence codes: IBA biological aspect of ancestor

Genes annotated directly (3):
- CAALFM_C502210WA (uncharacterized protein): part of, IBA
- CAALFM_C703830CA (uncharacterized protein): part of, IBA
- SGT2 (Sgt2p): part of, IBA
